Organism: Homo sapiens
Source: Harmonizome dataset GeneRIF Biological Term Annotations
Set type: biological term
Association: gene-biological term associations from literature-supported statements describing functions of genes
Measurement: association by literature curation

Genes (118):
CSK, TANK, EIF2AK3, TXNDC17, HOMER3, CYLD, RIPK1, IKBKG, CD28, CLSPN, NSFL1C, SENP2, TAB3, TLR8, MMP13, TBK1, PTK2B, MAVS, MUC5AC, TFF1, GSK3B, PRKAA2, BCL10, TAB1, PTEN,
IL1B, TRAF2, MAP3K3, EDN1, FPR2, TNF, TRIM21, CCND3, FYB1, IFNB1, ITGB3, PRDX3, ANGPT1, DYNLL1, CDK2, HSP90AA1, MAFIP, TAB2, GSK3A, NOX1, BRD2, IKBKE, IRF5, CAMK2G, CARD11,
MALT1, PPM1B, NOTCH1, CDC37, ANXA1, CCNE1, ATM, CXCL8, DNAJA3, NFKBIA, TFRC, RELA, MAGED1, BRD4, FAF1, TNFSF10, GNB1L, ELP1, IRS1, TRAF6, TNFAIP3, MAP3K14, PIAS4, MAP3K11, ERN1,
IL2, RIPK2, INPP5D, PPP4R1, MTOR, HMGB1, ICAM1, SLC39A8, MAPK3, MAP3K7, STING1, E2F1, CC2D1A, NR2C2, TP63, MYD88, ITGB1, MAPK14, HES1, MAPK8, ZNF268, MAPK1, AURKA, BMP2, IKBKB,
TRAF5, PTGS2, BCL2, PYCARD, EIF2AK2, HSPD1, NFKB1, TIFA, ERC1, SKP2, PPP4C, CKS1B, AKT1, CHUK, BIRC5, VDR, DEFB4A, RICTOR

Gene set: ikk
